Organism: Saccharomyces cerevisiae S288C
Source: Saccharomyces Genome Database phenotype annotations

Genes whose perturbation gives this phenotype (43):
- AHA1 (Aha1p): null, classical genetics, nonfermentable carbon source | elevated temperature (36°C) PMID:12504007
- ATP22 (Atp22p): null, classical genetics PMID:12646576; unspecified, classical genetics PMID:12646576; null, classical genetics PMID:17110482
- ATP25 (Atp25p): null, classical genetics, defect is complemented by co-expression of the N- and C-terminal halves of Atp25p PMID:18216280; unspecified, classical genetics PMID:18216280
- ATP4 (F1F0 ATP synthase subunit 4): unspecified, classical genetics PMID:4358614
- COA3 (Coa3p): null, classical genetics, nonfermentable carbon sources PMID:21068384
- COA6 (Coa6p): null, classical genetics, elevated temperature (37°C), defect is rescued by supplementation with 5 uM CuCl2 PMID:24549041; reduction of function, classical genetics, elevated temperature (37°C) PMID:24549041
- COQ2 (4-hydroxybenzoate octaprenyltransferase): null, classical genetics PMID:1740455
- COX17 (copper metallochaperone COX17): null, classical genetics PMID:8662933
- COX19 (Cox19p): null, classical genetics PMID:12171940; reduction of function, classical genetics PMID:12171940
- COX2 (cytochrome c oxidase subunit 2): null, classical genetics, nonfermentable carbon source PMID:224191
- COX9 (cytochrome c oxidase subunit VIIa): reduction of function, classical genetics, nonfermentable carbon source PMID:3017950; null, classical genetics, nonfermentable carbon sources PMID:3023385
- CYC1 (cytochrome c isoform 1): null, classical genetics PMID:23910460
- ERG3 (C-5 sterol desaturase): null, classical genetics, nonfermentable carbon source PMID:8109167
- HCH1 (Hch1p): null, classical genetics, nonfermentable carbon source | elevated temperature (36°C) PMID:12504007
- KGD2 (dihydrolipoyl transsuccinylase): null, classical genetics, nonfermentable carbon sources PMID:2115121; reduction of function, classical genetics, nonfermentable carbon sources PMID:2115121
- MDM10 (Mdm10p): null, classical genetics PMID:19556461
- MDM12 (ERMES complex subunit MDM12): null, classical genetics PMID:19556461
- MDM34 (ERMES complex subunit MDM34): null, classical genetics PMID:19556461
- MDM38 (ribosome-binding protein MDM38): null, classical genetics, elevated temperature (37°C), respiratory growth is decreased, but not absent, at 28 deg C PMID:15138253
- MGM101 (Mgm101p): conditional, classical genetics, nonfermentable carbon source | elevated temperature (37°C), mutant displays partial respiratory growth at 35 deg C and wild-type growth at 30 deg C PMID:22027892; reduction of function, classical genetics, nonfermentable carbon source, mutations of residues C216 and C217 affect mtDNA maintenance and Mgm101p oligomerization PMID:22948312
- MIM1 (Mim1p): null, classical genetics, nonfermentable carbon sources | elevated temperature (37°C) PMID:17974559
- MMM1 (ERMES complex subunit MMM1): null, classical genetics PMID:19556461
- MRF1 (Mrf1p): null, classical genetics PMID:1475194
- MRH4 (ATP-dependent RNA helicase): null, classical genetics, nonfermentable carbon source, strain carries an intronless mitochondrial genome as well as a multicopy plasmid expressing YMC2, wh PMID:24206665
- MRP20 (mitochondrial 54S ribosomal protein uL23m MRP20): null, classical genetics, nonfermentable carbon source PMID:1544898
- MRP49 (mitochondrial 54S ribosomal protein mL61 MRP49): null, classical genetics, nonfermentable carbon source | reduced temperature (18°C) PMID:1544898
- MRPL51 (mitochondrial 54S ribosomal protein mL43 MRPL51): null, classical genetics PMID:12392552
- MRPS16 (mitochondrial 37S ribosomal protein bS16m MRPS16): null, classical genetics PMID:12392552
- MRPS35 (mitochondrial 37S ribosomal protein mS45 MRPS35): null, classical genetics PMID:12392552
- MRPS8 (mitochondrial 37S ribosomal protein uS8m MRPS8): conditional, classical genetics, nonfermentable carbon sources | elevated temperature (37°C), exhibits a decreased rate of respiratory growth at 30 deg C PMID:12392552; null, classical genetics, nonfermentable carbon sources PMID:12392552
- PET111 (Pet111p): null, classical genetics, nonfermentable carbon source PMID:3034718; overexpression, classical genetics, nonfermentable carbon source PMID:15916616
- PET122 (Pet122p): null, classical genetics, nonfermentable carbon source PMID:2833749
- PET494 (Pet494p): null, classical genetics, nonfermentable carbon source PMID:6330366
- PET54 (Pet54p): null, classical genetics, nonfermentable carbon source PMID:3030734
- PPA2 (inorganic diphosphatase PPA2): null, classical genetics, nonfermentable carbon source PMID:27523598
- QCR6 (ubiquinol--cytochrome-c reductase subunit 6): null, classical genetics, elevated temperature (37°C), respiratory growth is normal up to 35 deg C PMID:8288589
- SDH1 (succinate dehydrogenase flavoprotein subunit SDH1): null, classical genetics, respiratory growth defect is rescued by the addition of 0.1 uM FAD PMID:20111601
- SDH2 (succinate dehydrogenase iron-sulfur protein subunit SDH2): null, classical genetics, respiratory growth defect is rescued by the addition of 0.1 uM FAD PMID:20111601
- SNF1 (AMP-activated serine/threonine-protein kinase catalytic subunit SNF1): null, classical genetics, nonfermentable carbon source, complete inactivation of the kinase with this growth assay PMID:27524664; reduction of function, classical genetics, nonfermentable carbon source PMID:27524664
- SUP45 (translation termination factor eRF1): reduction of function, classical genetics PMID:20444877
- UGO1 (mitofusin complex protein UGO1): conditional, classical genetics, nonfermentable carbon sources | elevated temperature (37°C) PMID:19237599
- VPS33 (tethering complex ATP-binding subunit VPS33): null, classical genetics PMID:16581797
- YME1 (i-AAA protease YME1): null, classical genetics, nonfermentable carbon sources | elevated temperature (37°C) PMID:8355690

Phenotype: respiratory growth: absent (ethanol | glycerol)
Parent terms: is a respiratory growth: absent
